# vitamin transport

Organism: Dictyostelium discoideum
Source: Gene Ontology annotations
Aspect: biological process
Evidence codes: IEA electronic annotation

The directed movement of vitamins into, out of or within a cell, or between cells, by means of some agent such as a transporter or pore. A vitamin is one of a number of unrelated organic substances that occur in many foods in small amounts and that are necessary in trace amounts for the normal metabolic functioning of the body.

Genes annotated directly (1):
- DDB_G0272544 (reduced folate carrier family protein): involved in, IEA

Further genes annotated to more specific terms (2):
DDB_G0292424, mcfK

Identifier: GO:0051180
Parent terms: is a transport
Child terms with annotated genes: biotin transport (1); thiamine transport (1); vitamin transmembrane transport (2)
